Organism: Homo sapiens
Source: Gene Ontology annotations
Aspect: biological process
Evidence codes: IMP mutant phenotype

Genes annotated directly (1):
- CAV3 (caveolin 3): acts upstream of or within, IMP PMID:20472890

GO term: regulation of nerve growth factor receptor activity
Any process that modulates the frequency, rate or extent of the activity of the nerve growth factor (NGF) receptor.
Identifier: GO:0051394
Synonyms: regulation of NGF receptor activity
Parent terms: is a regulation of signaling receptor activity
